ectopic nipples
Mus musculus, Mouse Genome Informatics, Mammalian Phenotype annotations of single-gene genotypes

abnormal location of structures normally located on the apex of the mammary gland on the integument surface into which the lactiferous ducts open

Identifier: MP:0009724
Synonyms: ectopic papilla mammae; ectopic papilla of breast; ectopic teat; ectopic thele; ectopic thelium
Parent terms: is a abnormal nipple morphology; is a abnormal nipple development

Genes whose perturbation gives this phenotype (1):
- Nrg3 (neuregulin 3): Nrg3<ska>/Nrg3<ska> PMID:10723730
